BLOC1S2
Homo sapiens, miEAA, miRTarBase mature

microRNAs (24):
hsa-miR-1179, hsa-miR-128-3p, hsa-miR-1297, hsa-miR-181a-5p, hsa-miR-181b-5p, hsa-miR-181c-5p, hsa-miR-181d-5p, hsa-miR-23b-3p, hsa-miR-26a-5p, hsa-miR-26b-5p, hsa-miR-330-3p, hsa-miR-4303, hsa-miR-4422, hsa-miR-4465, hsa-miR-4476, hsa-miR-4649-3p, hsa-miR-4670-3p, hsa-miR-5186, hsa-miR-548m, hsa-miR-5697, hsa-miR-595, hsa-miR-6876-5p, hsa-miR-7162-3p, hsa-miR-8065
